# Malignant germ cell tumor

Organism: Homo sapiens
Source: Enrichr library Rare Diseases AutoRIF ARCHS4 Predictions
Set type: genes associated with a disease
Resource: https://amp.pharm.mssm.edu/geneshot/

Genes (200):
ABCC1, ABCD1, ABL1, ACIN1, AKT1, AKT1S1, ANAPC2, ANKRD52, AP1B1, AP3D1, APH1A, ARHGEF11, ARHGEF2, ATXN2L, ATXN7L3, B4GALT5, BAG6, BAX, BLTP2, CALR, CAPNS1, CARM1, CCAR2, CCDC71, CDK2,
CENPB, CHERP, CHMP4B, CHPF2, CIC, CLCN7, CLPTM1, CLUH, CMTR1, CNOT3, CPSF7, CTSZ, DAZAP1, DCAF15, DDX54, DHX37, DHX38, DLST, DNM2, DOT1L, DVL3, EEF2, EHD1, EIF3B, EIF4G1,
EIF4H, EPOP, ERF, FBXL19, FLII, FSCN1, GAA, GAK, GALNT2, GANAB, GATAD2A, GCN1, GNB2, GRAMD1A, GRINA, GRN, GTF3C1, HCFC1, HDGF, HDLBP, HIRA, HMGXB3, HNRNPL, HNRNPUL1, HTT,
HUWE1, ICAM1, ILF3, INCENP, INPPL1, INTS1, IRAK1, ISY1-RAB43, KDM5C, KHSRP, KIFC1, KLF16, LAMP1, LMNB1, LMNB2, LONP1, LRRC59, MAFG, MAN2B1, MAPKAP1, MAPKAPK2, MGAT1, MMP14, MOGS, MYBBP1A,
MYO9B, NACC1, NAGLU, NCOR2, NDST1, NECTIN2, NELFB, NFE2L1, NFKB2, NOP9, NPLOC4, NUCB1, OGFR, P4HB, PCNX3, PES1, PFKFB3, PHRF1, PIM3, PKM, PLCB3, PLEKHM2, PLOD3, PNPLA6, POM121,
PPIF, PPP6R1, PRKCSH, PRPF19, PRPF8, PRRC2A, PSMD3, PTBP1, PTPA, PTPN1, PTPN23, RAB35, RAB5C, RAD23B, RAPGEF1, RAVER1, RCC2, RELB, REXO1, RPTOR, SART1, SBF1, SBNO2, SCAF1, SCRIB,
SDF4, SEC16A, SEC61A1, SELENON, SENP3, SEPTIN9, SLC39A7, SLC4A2, SMARCD1, SMG5, SND1, SPHK1, SPINDOC, SRC, SRRT, STRN4, SUPT6H, SURF4, SYMPK, SZRD1, TAOK2, TBC1D9B, TICAM1, TMEM259, TMEM63B,
TNIP1, TRAF7, TRIM25, TRIM28, TRIP10, TRRAP, TSPAN4, TTYH3, U2AF2, UBE2Z, UBTF, UPF1, USF2, USP19, VAC14, VARS1, VCP, WDR1, WDR81, XAB2, YKT6, ZC3H12A, ZC3H7B, ZDHHC5, ZNF865
